Transcription factor: TWIST2 (twist family bHLH transcription factor 2)
Species: Homo sapiens
Database: TFLink, small- and large-scale evidence

Targets (26):
NR2F1 RAP1A FZR1 CTPS1 F2R ERBB3 ILK SRPX MYB RUNX2 FN1 AKR1C2 MMP2 CDH1 RBL2 ATM GDF15 ICAM1 PFDN4 ITGB1 POSTN FOS CD44 CDH2 NF1
DKK1
